GO term: thromboxane A2 signaling pathway
Species: Sus scrofa
Database: Gene Ontology annotations
Description: A G protein-coupled receptor signaling pathway initiated by thromboxane A2 binding to its receptor on the surface of a target cell, and ending with the regulation of a downstream cellular process, e.g. transcription.
Identifier: GO:0038193
Synonyms: TXA(2) receptor signaling; TXA2 signaling
Parent terms: is a G protein-coupled receptor signaling pathway
Aspect: biological process
Evidence codes: IEA electronic annotation

Genes annotated directly (1):
- TBXA2R (thromboxane A2 receptor): involved in, IEA
